Organism: Xenopus laevis
Source: Gene Ontology annotations
Aspect: biological process
Evidence codes: IEA electronic annotation

Genes annotated directly: acts upstream of or within, IEA (5):
slc25a4.L, slc25a4.S, slc25a47.L, slc25a5.L, slc25a5.S

GO term: mitochondrial ADP transmembrane transport
The process in which ADP is transported across a mitochondrial membrane, into or out of the mitochondrion.
Identifier: GO:0140021
Parent terms: is a ADP transport; is a purine-containing compound transmembrane transport; is a nucleotide transmembrane transport
